# phosphoprotein binding

Organism: Xenopus tropicalis
Source: Gene Ontology annotations
Aspect: molecular function
Evidence codes: IEA electronic annotation

Binding to a phosphorylated protein.

Genes annotated directly (2):
- mid1 (midline 1): enables, IEA
- pin1 (peptidylprolyl cis/trans isomerase, NIMA-interacting 1): enables, IEA

Further genes annotated to more specific terms (23):
- bcar3 (BCAR3, NSP family adaptor protein)
- cbl (Cbl proto-oncogene, E3 ubiquitin protein ligase)
- cblb (Cbl proto-oncogene B, E3 ubiquitin protein ligase)
- cblc (Cbl proto-oncogene C)
- grap (GRB2 related adaptor protein)
- grap2 (GRB2 related adaptor protein 2)
- grb2 (growth factor receptor bound protein 2)
- leo1 (LEO1 homolog, Paf1/RNA polymerase II complex component)
- LOC100486059 (uncharacterized LOC100486059)
- LOC101731830 (breast cancer anti-estrogen resistance protein 3)
- ptpn6 (protein tyrosine phosphatase non-receptor type 6)
- rtf1 (RTF1 homolog, Paf1/RNA polymerase II complex component)
- samsn1 (SAM domain, SH3 domain and nuclear localization signals 1)
- scaf4 (SR-related CTD associated factor 4)
- sh2d3c (SH2 domain containing 3C)
- shb (Src homology 2 domain containing adaptor protein B)
- shd (Src homology 2 domain containing transforming protein D)
- she (Src homology 2 domain containing E)
- shf (Src homology 2 domain containing F)
- sla (Src like adaptor)
- sla2 (Src-like-adaptor 2)
- ywhae (tyrosine 3-monooxygenase/tryptophan 5-monooxygenase activation protein epsilon)
- ywhaz (tyrosine 3-monooxygenase/tryptophan 5-monooxygenase activation protein zeta)

Identifier: GO:0051219
Synonyms: phosphorylated protein binding
Parent terms: is a protein binding
Child terms with annotated genes: protein phosphorylated amino acid binding (23)
